Cardiovascular Abnormalities
Homo sapiens, DisGeNET, curated associations

UMLS: C0243050
Class: Congenital Abnormality

Associated genes (16):
- AGT (angiotensinogen): score 0.31; CTD; 1 papers
- DDX6 (DEAD-box helicase 6): score 0.30; GENOMICS_ENGLAND; 1 papers
- ATN1 (atrophin 1): score 0.30; GENOMICS_ENGLAND; 1 papers
- EDN1 (endothelin 1): score 0.30; CTD; 1 papers
- FGF8 (fibroblast growth factor 8): score 0.30; CTD; 1 papers
- FOXC2 (forkhead box C2): score 0.30; CTD; 1 papers
- GATA2 (GATA binding protein 2): score 0.30; CTD; 1 papers
- NOS2 (nitric oxide synthase 2): score 0.30; CTD; 1 papers
- PCGF2 (polycomb group ring finger 2): score 0.30; GENOMICS_ENGLAND; 1 papers
- APC2 (APC regulator of Wnt signaling pathway 2): score 0.30; GENOMICS_ENGLAND; 1 papers
- WDR37 (WD repeat domain 37): score 0.30; GENOMICS_ENGLAND; 1 papers
- ZNF292 (zinc finger protein 292): score 0.30; GENOMICS_ENGLAND; 1 papers
- ZMIZ1 (zinc finger MIZ-type containing 1): score 0.30; GENOMICS_ENGLAND; 2 papers
- STRA6 (signaling receptor and transporter of retinol STRA6): score 0.30; CTD; 1 papers
- KAT8 (lysine acetyltransferase 8): score 0.30; GENOMICS_ENGLAND; 1 papers
- ANKS6 (ankyrin repeat and sterile alpha motif domain containing 6): score 0.30; CTD; 1 papers
